Gene list: PMC3281071-pone.0031229.s007.docx-0-Up-regulated In Both Datasets 39
Species: Homo sapiens
Database: Enrichr library Rummagene signatures
Study: PMC3281071
Set type: gene sets mined from supplementary tables of open-access papers
Resource: https://rummagene.com/

Labelled up (514):
SMC3, ASPM, E2F8, IGF2BP3, CUL4B, CTAGE9, SYNM, REST, ENPP4, ITPR2, ZNF91, ISG20, CTAGE15, INTS8, NR1D2, MID1, CAVIN2, CTAGE4, CEP170, EPS8, SLC35A3, MYO18A, ZNF124, ZFX, PHF3,
OPA1, AASS, CAPN7, PHF14, BCAT1, MINDY2, TTK, TRMT13, SLC5A3, MAP4K3, POLR3G, DENND10, RASSF2, BRCA2, ZNF143, GUCY1A1, PLCB4, RPS6KA5, AGPS, CYP1B1, SMAD5, VCAN, BLTP1, PRPF40A, C2CD5,
MANEA, NUDT4, CREB1, C1GALT1, CFHR1, ACVR2A, PPIG, KRR1, SLK, SPRY4, JAG1, DUSP5, PPM1H, ALG13, SNAI2, ACAP2, PLCB1, SLC26A2, SMARCA1, PDK4, PPAT, ZNF208, SH3YL1, ZNF638, GIN1,
CHD9, PYROXD1, SACS, LMO7, FRMD4B, ZNF729, IDE, PAXBP1, GATA3, FAM111A, WASHC4, ARHGEF6, YES1, ADAM10, TDRD3, TRIP11, BBOF1, SCAF11, SREK1, ARL4A, VAV3, ZMYM5, HSP90AA1, TIA1, GBP1,
SSB, LEPR, TRIB2, ZFAND1, RC3H2, SERINC4, PHC3, CDC42BPA, SMG1, SOS1, GABRR2, POSTN, L3MBTL1, GIMAP4, CPD, ATM, SRBD1, SLC25A36, CKAP2, PPP1CB, CTNNAL1, PHIP, ZKSCAN8, ZNF99, PDS5B,
MALT1, PBX1, SLC30A9, RB1CC1, CENPC, RABGGTB, HMMR, AP5M1, TUG1, NFIB, SATB1, MPHOSPH8, SKIC3, FAM13B, TAX1BP1, RFC4, NPAT, DEPDC1, ZNF451, TOX, NUCB2, TGFBR3, SNAPC1, GABPA, DCUN1D4,
NR4A3, NFYB, CEP57, LARP7, TOP2A, BTAF1, ROCK2, BRCC3, EHBP1, BBS10, FBXO5, NKTR, ALCAM, ATRX, ZNF518A, TLK1, CCDC91, ABCE1, AP1AR, NNAT, MYO1E, GBP2, CEP350, REV3L, NEK1,
PNISR, N4BP2L2, SOD2, MBNL2, ZFYVE16, FXR1, PIGA, CTAGE8, TFPI2, BRWD1, AZI2, TPD52, ZNF24, PLAUR, PIBF1, WBP4, GUCY1B1, FBXW7, ZNF107, SPAST, LRRC40, ALMS1, TOPORS, DLG1, RFX7,
LIN7C, RELB, INPP5F, MAK16, TRDMT1, SEMA6A, DNAJB4, UCHL5, SECISBP2L, UNC5B, NFKB2, ESF1, IFT88, PCM1, NEK3, ATP6V1C1, KRIT1, AGGF1, ERCC6, ATXN3, CCPG1, NOC3L, PDS5A, MDFIC, UAP1,
GBP3, HSP90AA4P, TAF2, USP8, GUF1, ZDHHC17, ZNF267, SCRN3, ECHDC1, PELI2, AHR, RBM39, ASF1A, NBN, SLC30A1, KIF2A, MIA3, NUAK2, IL1RAPL1, SEC62, LITAF, ZNF880, KIAA0586, PLSCR4, CD302,
KCTD3, GAS2, PKN2, CD46, ZC2HC1A, DIS3, AMIGO2, AKAP9, ELOVL6, OGA, MIA2, APPBP2, PCMTD2, IL6, SREK1IP1, BAZ1A, MMP16, FLRT2, MGA, CPED1, GLMN, SNX2, YTHDC2, SENP7, SF3B1,
PEX1, RNF125, TPR, PREPL, TRIM45, EMC2, ZMYM4, GPATCH2, ZNF286B, TNFAIP3, STAG1, RNMT, KIAA0232, RMI1, RSF1, TUBD1, INTS13, SMCHD1, ZNF12, PDE4D, ZNF292, TLR1, NRIP1, ZMYM2, PRELID3B,
ERI2, DST, FBXO3, PCF11, CFH, MAN1A2, TTC3, MITF, CLOCK, TNFSF10, MOSPD2, LGR4, IFT81, PBK, DENND4C, CX3CL1, DLGAP5, RNF19A, IRAK3, TRIM23, OSBPL9, KIF5B, HIBCH, MNDA, KAT2B,
VPS13A, MTF2, STAG2, KRAS, CTAGE1, WDHD1, HSPH1, TFPI, PSIP1, ICAM1, FNDC3A, SMC4, TRIM52, PPP1R12A, CNIH3, ANKRD28, FAS, CCDC88A, CDC27, EMCN, SELENOP, KIF14, SCAPER, UTRN, CLCN3,
RORA, POLR1F, FRY, UFL1, SAXO6, HMGN5, THOC1, THOC2, ZNF670, ZNF136, RRP15, KLHL24, ANXA1, ABCG1, HBS1L, LPP, USP24, EGR1, PARPBP, DBT, TNKS2, PDGFB, HIF1A, RUNX1T1, EPRS1,
THUMPD1, FGF2, VPS13B, NCAPG, DENND4A, SLC7A11, NCAM2, FGD6, KIN, BAZ2B, SYNJ2BP, ZBTB6, CCNJ, SEMA3C, HBEGF, RPGRIP1L, CUL5, REL, HERC4, TUT7, NDRG1, RASSF9, FAT4, SCYL2, QSER1,
ARGLU1, GP1BA, ST3GAL5, CFHR2, MMRN1, BMP2, EVI5, RBM25, ARID4B, ANKRD12, SSX2IP, SHTN1, HCFC2, TRIM33, KCNN2, PYHIN1, TMF1, DMXL2, ZNF112, RIF1, PDCD4, PHACTR2, KIF3A, EIF5B, SUZ12,
CCNE2, MEF2C, ARHGAP28, PAN2, CAPRIN2, MBD5, SMC5, CSAD, PIGK, NFAT5, DNAJB14, RAD21, PTBP2, CCNT2, SPON1, KLHL4, VCPKMT, LARP4, SLF2, DYNC2LI1, KCTD12, TNPO1, BCHE, CRBN, CFAP44,
CXADR, SYNJ1, TRIM66, ELK4, RFC1, ASPH, MAP2, U2SURP, DENND10P1, EEA1, HMGCS1, WRN, DYNC2H1, SIKE1, DEK, ARHGAP5, RECQL, TAF1D, SOS2, RDX, STX17, AKAP11, DCLRE1C, POLI, LIMCH1,
RO60, MYO9A, PCNX4, DIAPH2, CDKN3, HMGN3, MTUS1, ATP8A1, TSPAN12, BPTF, UBR5, FILIP1L, PRKACB, PGAP1, MAP3K2, COPS2, DMD, GIPC2, ITSN2, WSB1, RAB3GAP2, ECT2, ZBTB20, PTPN11, FAM13A,
TRIL, IFI44, CENPQ, VCAM1, ZNF286A, CTAGE6, SYT1, NOL8, RAB11FIP1, APAF1, MYRIP, BNIP2, TNIP1, HLTF
